Organism: Mus musculus
Source: miEAA, GO Annotations indirect mature

microRNAs (3):
- mmu-miR-181a-5p
- mmu-miR-3470a
- mmu-miR-7b-5p

microRNA set: protein localization to ciliary inversin compartment (GO:1904108)
